Set: Primary somatosensory area, lower limb, layer 5
Species: Mus musculus
Database: Enrichr library Allen Brain Atlas
Set type: genes expressed above or below the brain average in a brain structure
Resource: http://www.brain-map.org/

Up-regulated or higher (301):
Khsrp, Wnt10a, Rad51c, Anxa11, Ngrn, Nup160, Brf2, Nup35, Zfp637, Creg2, Ptpn2, Vax1, Sytl2, Actr8, Gsg1l, Ccdc18, Atp2a2, Pla2g2e, Nectin3, Cux2, Spag9, Gemin6, Ccdc88a, Ap4s1, PCDHGB3,
Abcb7, Ccdc92, Dnase1l2, Ankrd53, Tnfrsf11a, C14ORF93, Itgav, Fpgt, Gpr146, Hdhd5, Fbxl2, Lnpep, Arfgef1, Tbc1d30, Cyfip2, Kash5, Fuca2, Stap1, Sh3bgrl3, Opn1sw, Bcas2, Ppm1l, Shank2, Tnfrsf18, Nanos1,
Uxs1, Krt77, Rpap3, Mpz, Cggbp1, Dr1, Mical3, Dact2, Pcdhb4, Raph1, Nlgn1, Cacna2d3, F8, Spats2l, Ttbk1, Thap4, Gadd45b, Sirt6, Dcbld2, Fhod3, Spag5, Atpaf2, Bmf, Rmi1, Pdgfc,
Vps13c, Mrpl48, Cadm2, Kcna6, Ptpn11, Bhlhe40, Exoc1, Cdk19, CCL21, Mical2, Adam15, Pak1, Dcaf5, Opcml, Tapt1, Clps, CLEC18B, Gpa33, Fbxo41, Capn5, Zfp74, Kntc1, Nrl, Fbxl12, Katnal1,
Sntg1, E2f8, Apbb3, Zbtb45, Ctnna2, Mras, Arhgap30, Cdkn1b, Zfp143, Kcnb1, Slc16a13, Egf, Rapgef1, Tsga10, R3hdm2, Rack1, Tspan11, Or9q1, Pcdha6, Vps50, Nat8l, Tmem33, Myl4, Chmp4c, Vps26c,
Dvl2, Stard8, Nudt4, Dll4, Tmem215, Zfp281, Zfp260, Pir, Diaph3, Dut, Tra2a, Haao, OR4C45, Tcf20, Psmc3, ZNF597, Stac2, C2ORF49, Slc7a1, Nfix, Rln3, Tspan14, Dgki, Prickle1, Spire1,
Txlnb, Rhobtb2, Naxe, Wdr4, Arl5c, Faf2, Kdm2a, Dennd5b, Mrps34, Dusp3, Atg9a, Trim54, Cdh12, Hes5, Plcxd2, Melk, Pcid2, Soat2, Golga7b, Dpep3, Atp1a1, Tmed9, C11ORF57, Crebbp, Ppme1,
Abhd14a, C17ORF53, Kcnq5, Hoxc12, Il18r1, Sh3bp5l, Apbb1, Gnl2, Ccnc, Poli, Gipc1, Acrv1, Ticam2, Tmem45a, Dnajc21, Tor1aip2, Sema4f, Ppp1r37, Fadd, Dusp7, Dync2i1, Myom3, Tg, Hacd2, Meis3,
Ift70b, Satb1, C7ORF26, Qtman, ZNF567, Amd1, Tsga10ip, C12ORF45, Ttll11, Scarf1, Adrb1, Pigh, Psmg3, Gnl1, UGT2B7, Ubash3a, Tnfsf18, Tmem82, Calhm2, Ranbp3, Lpar2, Ptn, Rab3gap2, C2ORF82, Mmgt1,
Hhipl1, Il17ra, Ptf1a, Dars2, Cd72, FAM205A, Hmgcr, Cdca8, Cacnb4, Pik3r1, Bdkrb1, Shisa5, Rnf8, Arhgef25, Pdss1, Cacng2, Slc9a9, Hdlbp, Ccdc59, Zfand3, Apba2, Prex1, Myh4, Trak2, Bpifa2,
Atrx, Wee1, Acvr1b, Ankrd42, Insm2, Nt5c, Klhl10, Prps1l1, Jdp2, Mgat2, Kcnh5, Hgf, Nectin1, Kcnh3, Cdh20, Unc45a, Tubgcp6, Gins2, Chrm3, Rgs7, Akap6, Slc10a1, Caprin2, Sdhaf3, Aco1,
KIAA1244, Sypl2, Tbc1d22b, Zc3h6, Arl16, Mtus2, ZNF471, Smtnl1, Arhgap32, H1f6, Tcf21, Tesmin, Amdhd1, Tmem14a, Efna5, Afap1l1, Rflnb, Tmem63c, Abraxas1, Pak5, Pld4, Tada3, Adam33, Setd2, Btg4,
Rorb

Down-regulated or lower (300):
Ehd4, Prmt6, Smoc1, Slc13a3, Ddc, Slc38a4, Aqp4, Rftn1, Mbp, Amigo2, Prlhr, C8ORF37, Tbc1d4, Lypd4, Sla, Ikzf1, Cds2, C12ORF29, Gpc4, Atp11a, Gmps, Htr2c, Clic6, Kcne4, Lamb2,
Scand1, C22ORF23, Galm, Vash2, Cnr2, Vsx2, Klrb1, Plk3, Spo11, Atp6v0a4, Letmd1, Entrep1, Rorc, Notch4, Inpp4b, Crybg2, Galr1, Mcm2, Sparc, Mki67, Vps4a, Etaa1, Plekhh1, Ap3s2, Wtip,
Tacr3, Tcea3, Ermap, LOC730159, Ly6g5b, Svopl, Abhd5, Orai1, Ndrg1, C17ORF74, Peg10, Bpi, Tbkbp1, Dgka, Zfp608, Tmpo, Sema6d, Epo, Aif1l, Gc, Camsap1, Cd109, Pigp, Gfra1, Hpse2,
Gnat1, Rps12, Lmo1, Rfk, Bbox1, Clptm1l, Hmgcs2, ZNF208, Maob, Gpr62, Zfp518a, Carhsp1, Zfp423, Shh, C1ql2, Olfml1, Glb1l3, Ca14, Eml6, Dcaf10, Rasgrp3, Osgin1, Cstb, Cbln3, Nr2e3,
Fa2h, Igf2, Pcdhb1, Rhog, Wscd1, Or4c3, Glra2, Iqcf1, Stat3, Zfp667, C6ORF165, Stk4, Snx20, Rinl, Zdhhc4, Baiap3, Get1, Pcsk6, Mgp, Matn3, Gtf3c2, Irf1, Art5, Zfp618, Arrdc3,
Nrf1, Axin1, LGALS9B, Thsd7b, Ebf3, Ms4a3, Gphn, Radil, Taf13, Krt40, Lhx5, Umod, Timcc, Mlana, Shq1, Tmprss11d, C16ORF62, Gjc3, Idh2, S100a16, Tnk1, Aspm, Atf3, Tpd52l1, Higd1a,
Sema3d, Qki, Hebp2, Cxcr4, Lrig1, Cnn3, Mylk, Isoc1, Dbi, TAS2R7, Tmem150c, Myc, Cyp2u1, Rhbdf2, Gltp, Aldh9a1, Pstpip1, Gdf2, Tmem117, Zfp474, Alkbh8, Aaas, Vwa1, Trpm3, Lrrc63,
Col5a2, Zcchc12, Akr1d1, Tppp3, Vamp3, Slc5a3, Cntln, Zswim2, Nipsnap3a, Pla2g12a, Scarb1, Fbxl13, Tmem63a, Pigf, Edem1, Ca2, Klhl34, Fgfr1, Hopx, Izumo1, Fam76b, Plac8, Adamts1, Zfp263, Gatm,
Prr5l, Zdhhc3, Gpr45, Enox2, Steap4, Sdsl, Dcn, Ldlr, Zc3h8, Peli2, Sh2d1b1, Os9, Galnt1, Bpifa1, Usp50, Clvs2, Nsun6, Masp2, Gpr171, Npbwr1, Cxcl10, Tmco4, Lpar1, Ret, Gal,
C4ORF36, Pde1c, Cdk5, Mmp9, Itgb1bp1, ACSM2A, Fxyd1, Sall3, Oprm1, Tmem171, Fgd6, Folr2, Oaz2, ZNF395, Adam28, Chad, Il17rb, Abhd4, Plcb3, Selenop, Rpl30, Txnip, Ndufaf2, Zbtb20, Nell1,
Cachd1, Efhd1, Parvg, Ngb, Hs6st2, Plcd1, Adi1, Slc17a6, KIAA1804, Gkap1, Calb2, Ripk3, Accs, Arhgef10, Slc6a9, Casq1, Cav1, Zng1, Cmtm5, Pacs2, Xrcc3, Krt25, Prrx2, Lgals8, Col6a6,
Capza1, Tulp4, Lrrc42, Cgnl1, Chst2, Elmo3, Abcd4, Pbx3, Dsp, Tmem37, Tnn, SERPINB1, Grb10, Ccdc106, Stard5, Phactr2, Fads1, C12ORF42, Nts, Ythdf2, Pbx1, Atic, Rec8, Tmem221, Wdr18
